Organism: Mus musculus
Source: Enrichr library MGI Mammalian Phenotype Level 4 2024
Set type: genes associated with a phenotype
Resource: http://www.informatics.jax.org/

Genes (64):
- Sdc1 (syndecan 1)
- Gucy2c (guanylate cyclase 2c)
- Ccr7 (C-C motif chemokine receptor 7)
- Chit1 (chitinase 1)
- Plcb2 (phospholipase C, beta 2)
- Marchf2 (membrane associated ring-CH-type finger 2)
- Vtcn1 (V-set domain containing T cell activation inhibitor 1)
- Ptpn13 (protein tyrosine phosphatase, non-receptor type 13)
- Irf5 (interferon regulatory factor 5)
- C4a (complement C4A)
- Il27ra (interleukin 27 receptor, alpha)
- Kat14 (lysine acetyltransferase 14)
- Ptpn6 (protein tyrosine phosphatase, non-receptor type 6)
- Slc11a1 (solute carrier family 11 (proton-coupled divalent metal ion transporters), member 1)
- Plekha7 (pleckstrin homology domain containing A7)
- Usp15 (ubiquitin specific peptidase 15)
- Tnfsf10 (tumor necrosis factor (ligand) superfamily, member 10)
- Casp12 (caspase 12)
- Siglece (sialic acid binding Ig-like lectin E)
- Ccr1 (C-C motif chemokine receptor 1)
- Tlr4 (toll-like receptor 4)
- Ticam1 (TIR domain containing adaptor molecule 1)
- Sulf1 (sulfatase 1)
- B2m (beta-2 microglobulin)
- Mif (macrophage migration inhibitory factor (glycosylation-inhibiting factor))
- Arhgap15 (Rho GTPase activating protein 15)
- Tnfrsf1b (tumor necrosis factor receptor superfamily, member 1b)
- Tnf (tumor necrosis factor)
- Il1rn (interleukin 1 receptor antagonist)
- Ccr6 (C-C motif chemokine receptor 6)
- Mmp28 (matrix metallopeptidase 28 (epilysin))
- Ptafr (platelet-activating factor receptor)
- Coro1a (coronin, actin binding protein 1A)
- Cd14 (CD14 antigen)
- Cxcl16 (C-X-C motif chemokine ligand 16)
- Apcs (amyloid P component, serum)
- Mmp9 (matrix metallopeptidase 9)
- Spp1 (secreted phosphoprotein 1)
- Ucp2 (uncoupling protein 2 (mitochondrial, proton carrier))
- Itgb2 (integrin beta 2)
- Tnfrsf1a (tumor necrosis factor receptor superfamily, member 1a)
- Prf1 (perforin 1 (pore forming protein))
- Snca (synuclein, alpha)
- Mmp7 (matrix metallopeptidase 7)
- Cxcl5 (C-X-C motif chemokine ligand 5)
- Inpp1 (inositol polyphosphate-1-phosphatase)
- Mbtps1 (membrane-bound transcription factor peptidase, site 1)
- CCL18
- Dcn (decorin)
- Il13 (interleukin 13)
- ADGRE2
- Ptprz1 (protein tyrosine phosphatase receptor type Z, polypeptide 1)
- Lancl2 (LanC (bacterial lantibiotic synthetase component C)-like 2)
- Tlr5 (toll-like receptor 5)
- Xcr1 (chemokine (C motif) receptor 1)
- Tap1 (transporter 1, ATP-binding cassette, sub-family B (MDR/TAP))
- Foxn1 (forkhead box N1)
- Timp1 (tissue inhibitor of metalloproteinase 1)
- Siglec1 (sialic acid binding Ig-like lectin 1, sialoadhesin)
- Ifngr1 (interferon gamma receptor 1)
- Ebag9 (estrogen receptor-binding fragment-associated gene 9)
- Ifnb1 (interferon beta 1, fibroblast)
- Il18 (interleukin 18)
- Cyld (CYLD lysine 63 deubiquitinase)

Gene set: Decreased Susceptibility To Bacterial Infection MP:0002411
